Decreased CD4-positive, Alpha-Beta T Cell Number MP:0008075
Mus musculus, Enrichr library MGI Mammalian Phenotype Level 4 2024

Set type: genes associated with a phenotype
Resource: http://www.informatics.jax.org/

Genes (162):
Abcg8 Acp2 Aldh2 Ap1g1 Arhgef6 Arpc1b Asah1 Asxl1 Atm Bach2 Batf Bcl3 Bmf C1ORF159 Cadm1 Casp8 Ccl5 Ccr1 Ccr2 Ccr6 Ccr7 Cd247 Cd38 Cd3d Cd3e
Cd4 Cd44 Cd5 Cd74 Cd83 Cd84 Ciita Clec10a Coro1a Ctsl Cyld Dck Dgkz Diaph1 Dicer1 Dll1 Dock2 Dock8 Elk4 Elmo1 Esr1 Ets1 Fas Fbxo7 Ferry3
Foxn1 Gmds Gper1 Gpr15 Gpr83 Grap2 Hax1 HLA-DMA HLA-DQA1 HLA-DQB1 Hnrnpll Ifngr1 Ighm Ikbkb Ikzf1 Il21 Il21r Il2rb Il5ra Il7r Inpp5d Itgal Itgam Itgb2 Itgb7
Jak3 Kdelr1 Lbr Lck Lcp2 Lep Lepr Lig4 Lmbr1l Lrrc8a Ltbr Mavs Mmp19 Msi2 Msn Mtor Nbn Nckap1l Nfe2l2 Nfkb2 Nfkbia Nkg7 Nkx2-3 Nr3c1 Nrbp1
Nub1 Nup210 Nup98 Pax1 Paxx Pbx1 Pik3cg Pla2g10 Pnp Ppp3cb Prdm11 Prkch Prkcq Prkdc Psmb10 Ptpn2 Ptprc Rac2 Rag1 Rag2 Rasa3 Rasgrp1 Rassf2 Rel Rfx5
Rhoh Rnf8 Rorc Rpl22 Runx1 Ruvbl2 Sema4d Sgpl1 Sgsm1 Sh2d1a Sharpin Shcbp1 Sik3 SLFN12 Snrnp40 Sp3 Spi1 Spns2 Stk4 Sytl1 Tbx21 Tcf12 Tcf7 Tespa1 Tgfb1
Themis THUMPD3-AS1 Tmem127 Tox Trp53bp1 Vav1 Xrcc5 Zap70 Zbtb1 Zbtb7b Zfp335 Zranb1
